KE37
Homo sapiens, Harmonizome dataset DepMap CRISPR Gene Dependency

Adult T-Cell Leukemia/Lymphoma cell line (Cancer Dependency Map)

Link: https://depmap.org/portal/cell_line/ACH-000101
Set type: cell line
Association: gene-cell line associations by sensitivity of cell line to gene knockdown
Measurement: relative cell proliferation

Genes (536):
LMO3, DMRT2, MAB21L4, ITPKB, TSPAN3, PIK3R5, GPR31, TMEM164, BIN2, BCL11B, LAPTM5, SLC25A12, STMN1, PAPLN, LCP1, DCTD, SLC19A1, PIK3CG, CYB561A3, ANKH, FCHO1, HMGCL, NPRL2, RARRES2, WWC2,
TRPC7, RABEP1, ADNP2, NCKAP1L, DGKD, SNX29, DOCK2, STX11, PSD2, GDI2, CFAP91, TASP1, SERPINA1, SP9, NTN5, CCDC88C, ZFPM2, SATB1, CCDC27, ATP6V0A2, THBS2, IKZF1, CNOT12, SVEP1, BAIAP3,
SHANK1, RADIL, CTBP1, RCCD1, CTNS, CYP4V2, LYPLA2, HEATR5B, ASAP2, RUNX1, PCDHB2, DCSTAMP, AP5Z1, LIPT2, TCF3, ZNF596, TMEM9, AP1B1, SPDEF, AUH, SLC39A9, SLC51B, CATSPERD, ATP6V1C2, SPTB,
PTCH2, CKAP2L, BEGAIN, DLK1, NPDC1, GRIN2D, RIMKLB, DEPDC5, DYSF, SMARCAL1, SLC26A1, SUCLG1, SFTPC, TUBB2A, AARD, PEDS1, GASK1B, MELTF, TEX29, RCVRN, LEF1, ITPR1, DCHS2, DDX39A, SCML4,
NLRX1, IFT27, CPLX1, KCTD5, SAMD11, MOS, ALDH4A1, TRIM15, GATA3, PCDHGA4, KCNA1, BCL6, AP1G1, INAFM1, RP1L1, PITX1, GNB1, FEM1A, PHETA1, ZNF672, ANO7, TCF7, CCNF, GUCA1B, SEMA4G,
CTSD, LGALS4, IFT140, DYNC1LI1, HES2, RAB11B, CHD5, HTR1A, ZNF469, TMEM108, FHIP1B, ACOT4, CLIC6, C1QTNF1, PIMREG, WNT7A, LRP8, MDH2, ORAI3, ARID3B, NECAB3, SLC22A4, SH3GL1, ZNF479, PPP1R13L,
AK7, SYT2, AKR7A3, CDSN, PLAGL2, AP1M1, SLC25A19, CALN1, FAM107A, TMEM74B, KCTD17, ACSBG1, NRAS, NINJ2, TIAM2, TLE3, ADGRB2, ANKFY1, ST6GALNAC4, OR2B11, PRADC1, SUCLA2, IMPDH1, TDG, RNF175,
OR6V1, POLE4, ZNF142, HADHA, ZNF212, DMXL1, KLF11, MAFK, RAB5C, ELF2, BTNL3, FBXL2, MFHAS1, SPATA12, PRR4, BNC1, CHFR, RBM46, PICALM, COL16A1, GALNT7, BCOR, RALGAPA1, CSK, LIPT1,
CSNK1G2, SIDT2, CIB4, ACKR4, IFT122, UCKL1, PGC, WDR86, DCAF15, TOR4A, LARP7, LCN10, MEX3B, ARSI, CD300E, SERPINA5, SHROOM3, KCNJ4, FCAMR, MYO5C, KBTBD11, OR2T5, SLC25A1, NLRP3, TGFBRAP1,
FGFRL1, B3GNT4, PCDHB7, PUS3, PIEZO1, BOK, GOLGA5, GPRC5D, FAM167A, FA2H, JADE3, MTCH1, TREM2, TMEM208, RPS6KA2, APOM, KCNK5, SLC75A1, RTL9, ULBP3, MYB, DUSP29, CHST12, GPX2, NEURL1B,
FHL2, SDHAF1, TPK1, MBNL1, KL, H2AC1, MARCHF3, TUBB1, ATP6V0E1, AK1, FLI1, ING2, CACNA1H, MTF1, ATP2C2, UBE2T, C1orf198, CDHR4, CLEC2L, OR2A5, GRK7, PDHB, PRSS55, MTG1, ALAD,
CCL27, MEAK7, DCPS, MPV17, TEX44, AGFG1, GJA4, SMARCC1, HOXB13, AMBRA1, HHIP, BLOC1S3, FAM229B, F10, HNRNPD, OR7G3, DEGS2, GGT6, PET117, SUV39H1, OGDHL, PGM5, FGF6, OGA, HSP90AA1,
PHGDH, TAS2R38, ACP1, FRZB, KIRREL1, HSD17B6, SLC7A14, VWF, GSDME, ACSL4, SLC6A8, TRAF1, PPP1R14A, DDX19A, NID1, SIAH3, MMP19, RPS6KL1, RNASEH2A, ZNF674, FBXL8, C1QC, TRMT44, TAS1R2, CLDN14,
SCARB1, NCOA6, KLHDC8A, GRTP1, CIROZ, DNAJC19, HMBS, PAXIP1, KRT34, NUDT1, TTC36, MLF2, IGSF3, EMP1, COQ7, RNASEH2C, FOS, CEND1, CBFB, NOXA1, HSPG2, PHF23, CA6, PTPRN2, GPR137,
MAP3K3, MEIS3, KRT222, C6orf15, FANCC, FH, LDB1, BTBD2, PSME2, XPO6, LZTS1, CLDN4, CCND3, NR1H4, ITPRIPL1, TNNT2, RNF186, RXFP1, CLC, ZMIZ1, GNAQ, ALS2CL, PSMF1, CDA, PGLYRP4,
KCNH2, PERP, STOX2, TBX4, IBA57, PELI3, YBEY, EPS15L1, EGLN2, CMPK2, HAND2, BHLHA15, PLEKHG6, MYRF, PDHA1, POLE3, TMEM200B, HSPB2, CARS2, ARHGAP4, CEACAM4, KLHL38, TMEM240, PEX7, RAB13,
DPEP3, CYP27B1, OLFML3, TLR5, MINDY2, LAPTM4B, ARPC1A, ZNF366, GSTM3, FASTK, SASH3, OR5C1, SH2D7, LHFPL5, PANX3, MIB2, KIF12, SERPINA4, ZMYM3, GJC2, TMEM215, VPS37C, POLG, UGT3A2, IRF6,
MMGT1, FAM185A, SDHAF2, ITPRIPL2, DPP3, LGALS1, KCNQ1, LRRC34, PRR22, EBF3, SLCO4A1, TEDDM1, GDF6, CMIP, H3C1, SELENOI, BRMS1, H3C11, NAP1L4, INPP4A, AGT, SLC67A1, NTAN1, GOT2, TMEFF2,
ATP1B3, OR4D10, WDR4, CRHR1, OXSM, ARF6, OBSCN, TPRX1, MAPK6, F11, GOT1, ATF5, KDSR, SS18, CYP19A1, SLC25A25, PRF1, KPNA3, MYO1C, CTRB2, ATAD2, IQSEC3, BPIFA3, ETFDH, BRD7,
TTC7A, DPEP1, MSL2, TFB1M, DAGLA, HNRNPA2B1, WNK4, TADA2B, SIGLEC9, PCDHB4, NKX1-2, KGD4, ECEL1, TTC22, EPHX1, MAP1LC3B, NFATC1, SLC9D1, LRRC57, PLA2G4F, TDP1, GABARAP, PITRM1, PLEKHM1, FNBP1,
YJEFN3, STAG2, BCL2L14, MYH6, UBALD2, MYT1L, TARBP2, ZNF668, FBLIM1, NR2E1, CCDC47, HSPA14, PPCDC, GDPD5, TNIP2, THAP3, LCMT1, SLC5A9, DAB2IP, HERC2, ZFHX2, CRYGC, CCDC180, CDCP2, FADS3,
CLSTN2, VTI1B, SIDT1, GATA4, LRCH4, TAF5L, CLPB, JCAD, SIRPG, STK11, SERPINA3
